# phosphotyrosine residue binding

Organism: Dictyostelium discoideum
Source: Gene Ontology annotations
Aspect: molecular function
Evidence codes: IEA electronic annotation

Binding to a phosphorylated tyrosine residue within a protein.

Genes annotated directly (2):
- cblA-2 (EF-hand-like domain-containing protein): enables, IEA
- cblA-1 (EF-hand-like domain-containing protein): enables, IEA

Identifier: GO:0001784
Parent terms: is a protein phosphorylated amino acid binding
